PFOCR Pathway Figure Associations 2024
Organism: Homo sapiens
Source: Harmonizome
Sets of genes/proteins extracted from pathway figures in research publications using optical character recognition, updated for 2024

BAX, BID, GSK3B, JAK1, PDK1, PTEN (PMC2826542__F1; An Overview of IL-7 Biology and Its Use in Immunotherapy (Pathway Figure Optical Character Recognition, ))
APC, GSK3B, LRP5, LRP6 (PMC3140140__F1; Variation in the suppressive abilities of Wnt antagonists with respect to canonical and non-canonical Wnt signaling pathways (Pathway Figure Optical Character Recognition, ))
CHGA, CHGB, NPY, SCG2 (PMC3016145__F1; Intracellular and extracellular chromogranin/secretogranin actions (Pathway Figure Optical Character Recognition, ))
APAF1, BAX, BID, FADD (PMC3134295__F1; Apoptotic Process (Pathway Figure Optical Character Recognition, ))
IRF3, MAVS, RNASEL, TLR2, TLR3, TLR9 (PMC3185509__F3; Innate immune evasion mechanisms of HSV (Pathway Figure Optical Character Recognition, ))
ATF4, ATF6, EIF2A, XBP1 (PMC3144426__F1; Endoplasmic reticulum (ER) stress and unfolded protein response (UPR) (Pathway Figure Optical Character Recognition, ))
EIF2A, MTOR, POLI, RRN3 (PMC2715810__F7; Model of PERK pathway controlling rRNA transcription and translation in comparison to mTOR (Pathway Figure Optical Character Recognition, ))
AFP, ELANE, HBB, MYH4 (PMC2911411__F3; Network analysis of BAL proteome changes under baseline conditions (Pathway Figure Optical Character Recognition, ))
ASIP, ATRN, MB, MC1R, MGRN1, MITF (PMC2784899__F7; Model to account for responsiveness to cAMP level in activation but not inactivation of eumelanin synthesis (Pathway Figure Optical Character Recognition, ))
SMAD2, SMAD3, SMAD4 (PMC3046919__F7; Proposed model of the process of A20 (Pathway Figure Optical Character Recognition, ))
CEBPD, GAB1, GRB2 (PMC3070611__F3; One experimental result of identified pathways from ovarian expression data (Pathway Figure Optical Character Recognition, ))
COCH, GNE, NANS (PMC2770326__F4; Pathway options for sialic acid glycoengineering (Pathway Figure Optical Character Recognition, ))
DLAT, FAS, TGS1, TKT (PMC3072047__F1; Carbon flux rerouting during Mycobacterium tuberculosis growth arrest (Pathway Figure Optical Character Recognition, ))
FYN, GAB2, GRB2, LAT2 (PMC3018096__F1; Adapters in the organization of mast cell signaling (Pathway Figure Optical Character Recognition, ))
BAX, IGFBP3, MDM2, PDK1, PDK2, RHEB (PMC2921989__F2; Regulation of Energy Metabolism and the IGF-1/mTOR Pathways by the p53 Protein (Pathway Figure Optical Character Recognition, ))
ATF2, ELK1, MYC (PMC3142679__F1; Virus reactivation: a panoramic view in human infections (Pathway Figure Optical Character Recognition, ))
EIF2A, ISG15, MAVS, TRAF3, TRIM25 (PMC3192838__F7; Hepatitis C Virus Reveals a Novel Early Control in Acute Immune Response (Pathway Figure Optical Character Recognition, ))
IRF3, MAVS, TBK1, TLR3 (PMC3193288__F1; Innate immunity against RNA viruses in mammals (Pathway Figure Optical Character Recognition, ))
CDK2, CDK7, E2F1, MALL, ORC2, PCNA (PMC3011892__F5; Molecular characterization of Treponema denticola infection-induced bone and soft tissue transcriptional profiles. (Pathway Figure Optical Character Recognition, ))
CD28, MTOR, PTEN (PMC2919275__F2; PD-1 Pathway in Tolerance and Autoimmunity (Pathway Figure Optical Character Recognition, ))
ENDOG, HTRA2, TH (PMC2993794__F1; Stimuli and factors involved in yeast chronological aging (Pathway Figure Optical Character Recognition, ))
ARAF, BRAF, MTOR, PTEN, RICTOR (PMC3079374__F1; Simplified schematics of the MAPK and PI3K pathways in melanoma and the clinical compounds available for their inhibition (Pathway Figure Optical Character Recognition, ))
BAD, BAX, JAK2, SOCS3 (PMC3079783__F1; Leptin Signaling in Intestinal Epithelium Mediates Resistance to Enteric Infection by Entamoeba histolytica (Pathway Figure Optical Character Recognition, ))
CS, MB, PC, TNC (PMC3008633__F1; Examples of reaction-diffusion processes in muscle (Pathway Figure Optical Character Recognition, ))
FYN, RAC1, TEC (PMC3023586__F1; Host-cell signalling induced by EPEC Tir (Pathway Figure Optical Character Recognition, ))
IGF1, JAK2, SOCS6 (PMC3219632__F11; Suppressor of Cytokine Signalling-6 Promotes Neurite Outgrowth via JAK2/STAT5-Mediated Signalling Pathway, Involving Negative Feedback Inhibition (Pathway Figure Optical Character Recognition, ))
PIAS1, SENP1, SUMO1 (PMC3177572__F6; Schematic diagram summarizing the bidirectional role of PIAS1 in regulating JNK-dependent oxidative stress responses (Pathway Figure Optical Character Recognition, ))
ACY1, CAT, CD36, LPL (PMC3176897__F1; Summary of fatty acid and glucose metabolism (Pathway Figure Optical Character Recognition, ))
DDB1, PCNA, RBX1, SKP1 (PMC3025761__F1; Schematic illustration of the various steps involved in the ubiquitin proteasome pathway and general architecture of the cullin 1 (CRL1) and cullin 4 (CRL4)-based E3 ubiquitin ligases (Pathway Figure Optical Character Recognition, ))
APC, MTOR, PTEN, TSC1, TSC2 (PMC2786808__F8; Pivotal role for glycogen synthase kinase-3 in hematopoietic stem cell homeostasis in mice (Pathway Figure Optical Character Recognition, ))
